Organism: Homo sapiens
Source: GeneSigDB
Tissue: Viral
Study organism: Human
Platform: affy_HuGeneFL
Source paper: PMID 17970077, Table61

Genes (51):
- IL32 (interleukin 32)
- CYBB (cytochrome b-245 beta chain)
- TRIM22 (tripartite motif containing 22)
- MIA3 (MIA SH3 domain ER export factor 3)
- APOC2 (apolipoprotein C2)
- EFEMP2 (EGF-like fibulin extracellular matrix protein 2)
- IRF9 (interferon regulatory factor 9)
- SUSD6 (sushi domain containing 6)
- RAP1B (RAP1B, member of RAS oncogene family)
- CSF1 (colony stimulating factor 1)
- NSMAF (neutral sphingomyelinase activation associated factor)
- IFITM2 (interferon induced transmembrane protein 2)
- OAS2 (2'-5'-oligoadenylate synthetase 2)
- IFI44 (interferon induced protein 44)
- VPS45 (vacuolar protein sorting 45 homolog)
- C4BPB (complement component 4 binding protein beta)
- TMSB10 (thymosin beta 10)
- REL (REL proto-oncogene, NF-kB subunit)
- MPP1 (MAGUK p55 scaffold protein 1)
- FCGR3B (Fc gamma receptor IIIb)
- HLA-E (major histocompatibility complex, class I, E)
- MARCKS (myristoylated alanine rich protein kinase C substrate)
- NGFR (nerve growth factor receptor)
- NAA10 (N-alpha-acetyltransferase 10, NatA catalytic subunit)
- ATRX (ATRX chromatin remodeler)
- PTPN1 (protein tyrosine phosphatase non-receptor type 1)
- MT1A (metallothionein 1A)
- PTPN4 (protein tyrosine phosphatase non-receptor type 4)
- B4GALT1 (beta-1,4-galactosyltransferase 1)
- MEF2C (myocyte enhancer factor 2C)
- EVX1 (even-skipped homeobox 1)
- PSAP (prosaposin)
- HLA-DRB2 (major histocompatibility complex, class II, DR beta 2 (pseudogene))
- CD48 (CD48 molecule)
- CUL2 (cullin 2)
- CBLB (Cbl proto-oncogene B)
- PLPP3 (phospholipid phosphatase 3)
- CXCR4 (C-X-C motif chemokine receptor 4)
- SCN1B (sodium voltage-gated channel beta subunit 1)
- LAMP2 (lysosome associated membrane protein 2)
- CD53 (CD53 molecule)
- PDLIM1 (PDZ and LIM domain 1)
- MAGEA9 (MAGE family member A9)
- CXCL12 (C-X-C motif chemokine ligand 12)
- PREP (prolyl endopeptidase)
- ARHGDIB (Rho GDP dissociation inhibitor beta)
- CD3E (CD3 epsilon subunit of T-cell receptor complex)
- PDE4B (phosphodiesterase 4B)
- C1QB (complement C1q B chain)
- APOE (apolipoprotein E)
- GNA13 (G protein subunit alpha 13)

Signature: Viral_Uchimura07_54genes
Table VI. Genes common to 2 virtual cohorts.
